Organism: Mus musculus
Source: miEAA, GO Annotations indirect mature

microRNAs (8):
mmu-miR-297a-5p, mmu-miR-149-5p, mmu-miR-129-5p, mmu-let-7b-5p, mmu-miR-15a-5p, mmu-miR-26a-5p, mmu-miR-340-5p, mmu-miR-5101

microRNA set: positive regulation of endosome organization (GO:1904980)
